Organism: Homo sapiens
Source: TFLink, small- and large-scale evidence (part 4 of 5)

Targets, continued:
PEBP1, PEBP4, PECAM1, PECR, PEDS1, PEDS1-UBE2V1, PEF1, PEG10, PEG3, PELI1, PELI2, PELI3, PELO, PELP1, PEMT, PENK, PEPD, PER1, PER2, PER3, PERCC1, PERM1, PERP, PES1, PET100,
PET117, PEX1, PEX10, PEX11A, PEX11B, PEX11G, PEX12, PEX13, PEX14, PEX16, PEX19, PEX2, PEX26, PEX3, PEX39, PEX5, PEX5L, PEX6, PEX7, PF4, PF4V1, PFAS, PFDN1, PFDN2, PFDN4,
PFDN5, PFDN6, PFKFB1, PFKFB2, PFKFB3, PFKFB4, PFKL, PFKM, PFKP, PFN1, PFN2, PFN3, PFN4, PGA3, PGAM1, PGAM2, PGAM5, PGAP1, PGAP2, PGAP3, PGAP4, PGAP6, PGBD1, PGBD2, PGBD3,
PGBD4, PGBD5, PGC, PGCKA1, PGD, PGF, PGGHG, PGGT1B, PGK1, PGLS, PGLYRP2, PGLYRP4, PGM1, PGM2, PGM2L1, PGM3, PGM5, PGP, PGPEP1, PGR, PGRMC1, PGRMC2, PGS1, PHACTR1, PHACTR2,
PHACTR3, PHACTR4, PHAF1, PHAX, PHB1, PHB2, PHC1, PHC2, PHC3, PHETA1, PHEX, PHF1, PHF10, PHF11, PHF12, PHF13, PHF14, PHF19, PHF2, PHF20, PHF20L1, PHF21A, PHF21B, PHF23, PHF24,
PHF3, PHF5A, PHF6, PHF7, PHF8, PHGDH, PHGR1, PHIP, PHKA1, PHKA2, PHKB, PHKG1, PHKG2, PHLDA1, PHLDA2, PHLDA3, PHLDB1, PHLDB2, PHLDB3, PHLPP1, PHLPP2, PHOSPHO1, PHOSPHO2, PHOX2A, PHOX2B,
PHPT1, PHRF1, PHTF1, PHTF2, PHYH, PHYHD1, PHYHIP, PHYHIPL, PHYKPL, PI15, PI16, PI3, PI4K2A, PI4K2B, PI4KA, PI4KB, PIANP, PIAS1, PIAS2, PIAS3, PIAS4, PIBF1, PICALM, PICK1, PID1,
PIDD1, PIERCE1, PIERCE2, PIEZO1, PIEZO2, PIF1, PIGA, PIGB, PIGBOS1, PIGC, PIGF, PIGG, PIGH, PIGK, PIGL, PIGM, PIGN, PIGO, PIGP, PIGQ, PIGR, PIGS, PIGT, PIGU, PIGV,
PIGW, PIGX, PIGY, PIGZ, PIH1D1, PIH1D2, PIK3AP1, PIK3C2A, PIK3C2B, PIK3C2G, PIK3C3, PIK3CA, PIK3CB, PIK3CD, PIK3CG, PIK3IP1, PIK3R1, PIK3R2, PIK3R3, PIK3R4, PIK3R5, PIKFYVE, PILRA, PILRB, PIM1,
PIM2, PIM3, PIMREG, PIN1, PIN4, PINK1, PINLYP, PINX1, PIP, PIP4K2A, PIP4K2B, PIP4K2C, PIP4P1, PIP4P2, PIP5K1A, PIP5K1B, PIP5K1C, PIP5KL1, PIPOX, PIR, PIRT, PISD, PITHD1, PITPNA, PITPNB,
PITPNC1, PITPNM1, PITPNM2, PITPNM3, PITRM1, PITX1, PITX2, PITX3, PIWIL1, PIWIL2, PIWIL3, PIWIL4, PJA1, PJA2, PJVK, PKD1, PKD1L1, PKD1L2, PKD1L3, PKD2, PKD2L2, PKDCC, PKHD1, PKHD1L1, PKIA,
PKIB, PKIG, PKM, PKMYT1, PKN1, PKN2, PKN3, PKNOX1, PKNOX2, PKP1, PKP2, PKP3, PKP4, PLA1A, PLA2G12A, PLA2G12B, PLA2G15, PLA2G1B, PLA2G2A, PLA2G2C, PLA2G2E, PLA2G2F, PLA2G4A, PLA2G4B, PLA2G4C,
PLA2G4D, PLA2G4E, PLA2G4F, PLA2G5, PLA2G6, PLA2G7, PLA2R1, PLAA, PLAAT1, PLAAT2, PLAAT3, PLAAT4, PLAAT5, PLAC1, PLAC8, PLAC8L1, PLAC9, PLAG1, PLAGL1, PLAGL2, PLAT, PLAU, PLAUR, PLB1, PLBD1,
PLBD2, PLCB1, PLCB2, PLCB3, PLCB4, PLCD1, PLCD3, PLCD4, PLCE1, PLCG1, PLCG2, PLCH1, PLCH2, PLCL1, PLCL2, PLCXD1, PLCXD2, PLCXD3, PLCZ1, PLD1, PLD2, PLD3, PLD4, PLD5, PLD6,
PLEC, PLEK, PLEK2, PLEKHA1, PLEKHA2, PLEKHA3, PLEKHA4, PLEKHA5, PLEKHA6, PLEKHA7, PLEKHA8, PLEKHB1, PLEKHB2, PLEKHD1, PLEKHF1, PLEKHF2, PLEKHG1, PLEKHG2, PLEKHG3, PLEKHG4, PLEKHG4B, PLEKHG5, PLEKHG6, PLEKHG7, PLEKHH1,
PLEKHH2, PLEKHH3, PLEKHJ1, PLEKHM1, PLEKHM2, PLEKHM3, PLEKHN1, PLEKHO1, PLEKHO2, PLEKHS1, PLET1, PLG, PLGLB1, PLGRKT, PLIN1, PLIN2, PLIN3, PLIN5, PLK1, PLK2, PLK3, PLK4, PLK5, PLLP, PLN,
PLOD1, PLOD2, PLOD3, PLP1, PLP2, PLPBP, PLPP1, PLPP2, PLPP3, PLPP4, PLPP5, PLPP6, PLPP7, PLPPR1, PLPPR2, PLRG1, PLS1, PLS3, PLSCR1, PLSCR2, PLSCR4, PLSCR5, PLTP, PLXDC1, PLXDC2,
PLXNA1, PLXNA2, PLXNA3, PLXNA4, PLXNB1, PLXNB2, PLXNB3, PLXNC1, PLXND1, PM20D1, PM20D2, PMAIP1, PMCH, PMEL, PMEPA1, PMF1, PML, PMM1, PMM2, PMP2, PMP22, PMPCA, PMPCB, PMS1, PMS2,
PMVK, PNCK, PNISR, PNKD, PNKP, PNLDC1, PNLIPRP1, PNLIPRP2, PNLIPRP3, PNMA1, PNMA3, PNMA5, PNMA8A, PNMA8B, PNMA8C, PNMT, PNN, PNO1, PNOC, PNP, PNPLA1, PNPLA2, PNPLA3, PNPLA4, PNPLA5,
PNPLA6, PNPLA7, PNPLA8, PNPO, PNPT1, PNRC1, PNRC2, POC1A, POC1B, POC1B-GALNT4, POC5, PODN, PODNL1, PODXL, PODXL2, POF1B, POFUT1, POFUT2, POFUT3, POFUT4, POGK, POGLUT1, POGLUT2, POGLUT3, POGZ,
POLA1, POLA2, POLB, POLD1, POLD2, POLD3, POLD4, POLDIP2, POLDIP3, POLE, POLE2, POLE3, POLE4, POLG, POLG2, POLH, POLI, POLK, POLL, POLM, POLN, POLQ, POLR1A, POLR1B, POLR1C,
POLR1D, POLR1E, POLR1F, POLR1G, POLR1H, POLR2A, POLR2B, POLR2C, POLR2D, POLR2E, POLR2F, POLR2G, POLR2H, POLR2I, POLR2J, POLR2J2, POLR2J3, POLR2K, POLR2L, POLR2M, POLR3A, POLR3B, POLR3C, POLR3D, POLR3E,
POLR3F, POLR3G, POLR3GL, POLR3H, POLR3K, POLRMT, POM121, POM121C, POM121L12, POM121L2, POMC, POMGNT1, POMGNT2, POMK, POMP, POMT1, POMT2, POMZP3, PON1, PON2, PON3, POP1, POP4, POP5, POP7,
POPDC1, POPDC2, POPDC3, POR, PORCN, POSTN, POT1, POTEB3, POTEC, POTED, POTEF, POTEG, POTEH, POTEI, POTEJ, POTEM, POU1F1, POU2AF1, POU2AF2, POU2AF3, POU2F1, POU2F2, POU2F3, POU3F1, POU3F2,
POU3F3, POU4F1, POU4F2, POU4F3, POU5F1, POU5F1B, POU5F2, POU6F1, POU6F2, PPA1, PPA2, PPAN, PPARA, PPARD, PPARG, PPARGC1A, PPARGC1B, PPAT, PPBP, PPCDC, PPCS, PPDPF, PPDPFL, PPEF1, PPEF2,
PPFIA1, PPFIA2, PPFIA3, PPFIA4, PPFIBP1, PPFIBP2, PPHLN1, PPIA, PPIAL4G, PPIB, PPIC, PPID, PPIE, PPIF, PPIG, PPIH, PPIL1, PPIL2, PPIL3, PPIL4, PPIL6, PPIP5K2, PPL, PPM1A, PPM1B,
PPM1D, PPM1E, PPM1F, PPM1G, PPM1H, PPM1J, PPM1K, PPM1L, PPM1M, PPM1N, PPME1, PPOX, PPP1CA, PPP1CB, PPP1CC, PPP1R10, PPP1R11, PPP1R12A, PPP1R12B, PPP1R12C, PPP1R13B, PPP1R13L, PPP1R14A, PPP1R14B, PPP1R14C,
PPP1R14D, PPP1R15A, PPP1R15B, PPP1R16A, PPP1R16B, PPP1R18, PPP1R1A, PPP1R1B, PPP1R1C, PPP1R2, PPP1R21, PPP1R26, PPP1R27, PPP1R2C, PPP1R35, PPP1R36, PPP1R37, PPP1R3A, PPP1R3B, PPP1R3C, PPP1R3D, PPP1R3E, PPP1R3F, PPP1R3G, PPP1R42,
PPP1R7, PPP1R8, PPP1R9A, PPP1R9B, PPP2CA, PPP2CB, PPP2R1A, PPP2R1B, PPP2R2A, PPP2R2B, PPP2R2C, PPP2R2D, PPP2R3A, PPP2R3B, PPP2R3C, PPP2R5A, PPP2R5B, PPP2R5C, PPP2R5D, PPP2R5E, PPP3CA, PPP3CB, PPP3CC, PPP3R1, PPP4C,
PPP4R1, PPP4R2, PPP4R3A, PPP4R3B, PPP4R4, PPP5C, PPP5D1P, PPP6C, PPP6R1, PPP6R2, PPP6R3, PPRC1, PPT1, PPT2, PPTC7, PPWD1, PPY, PQBP1, PRAC1, PRAC2, PRADC1, PRAF2, PRAG1, PRAM1, PRAME,
PRAMEF1, PRAMEF6, PRAP1, PRB2, PRB3, PRC1, PRCC, PRCD, PRCP, PRDM1, PRDM10, PRDM11, PRDM12, PRDM13, PRDM15, PRDM16, PRDM2, PRDM4, PRDM5, PRDM6, PRDM7, PRDM8, PRDM9, PRDX1, PRDX2,
PRDX3, PRDX4, PRDX5, PRDX6, PREB, PRELID1, PRELID2, PRELID3A, PRELID3B, PRELP, PREP, PREPL, PREX1, PREX2, PRG2, PRG4, PRH1, PRICKLE1, PRICKLE2, PRICKLE3, PRICKLE4, PRIM1, PRIM2, PRIMA1, PRIMPOL,
PRKAA1, PRKAA2, PRKAB1, PRKAB2, PRKACA, PRKACB, PRKACG, PRKAG1, PRKAG2, PRKAG3, PRKAR1A, PRKAR1B, PRKAR2A, PRKAR2B, PRKCA, PRKCB, PRKCD, PRKCE, PRKCG, PRKCH, PRKCI, PRKCQ, PRKCSH, PRKCZ, PRKD1,
PRKD2, PRKD3, PRKDC, PRKG1, PRKG2, PRKN, PRKRA, PRKRIP1, PRKX, PRL, PRLH, PRLHR, PRLR, PRM1, PRM3, PRMT1, PRMT2, PRMT2IP, PRMT3, PRMT5, PRMT6, PRMT7, PRMT8, PRMT9, PRND,
PRNP, PRNT, PROC, PROCA1, PROCR, PRODH2, PROK1, PROK2, PROKR1, PROM1, PROM2, PROP1, PRORP, PROS1, PROSER1, PROSER2, PROSER3, PROX1, PROX2, PROZ, PRP4K, PRPF18, PRPF19, PRPF3, PRPF31,
PRPF38A, PRPF38B, PRPF39, PRPF4, PRPF40A, PRPF40B, PRPF6, PRPF8, PRPH, PRPH2, PRPS1, PRPS1L1, PRPS2, PRPSAP1, PRPSAP2, PRR11, PRR12, PRR13, PRR14, PRR14L, PRR15, PRR15L, PRR16, PRR18, PRR19,
PRR23E, PRR25, PRR27, PRR29, PRR3, PRR32, PRR34, PRR35, PRR36, PRR4, PRR5, PRR5-ARHGAP8, PRR5L, PRR7, PRRC1, PRRC2A, PRRC2B, PRRC2C, PRRG1, PRRG2, PRRG4, PRRT1, PRRT1B, PRRT2, PRRT3,
PRRT4, PRRX1, PRRX2, PRSS1, PRSS12, PRSS16, PRSS2, PRSS22, PRSS23, PRSS27, PRSS3, PRSS35, PRSS36, PRSS37, PRSS38, PRSS41, PRSS45P, PRSS46P, PRSS50, PRSS51, PRSS8, PRTFDC1, PRTG, PRUNE1, PRUNE2,
PRXL2A, PRXL2B, PRXL2C, PSAP, PSAPL1, PSAT1, PSCA, PSD, PSD3, PSD4, PSEN1, PSEN2, PSENEN, PSG1, PSG11, PSG3, PSG6, PSG8, PSG9, PSIP1, PSKH1, PSKH2, PSMA1, PSMA2, PSMA3,
PSMA4, PSMA5, PSMA6, PSMA7, PSMB1, PSMB10, PSMB11, PSMB2, PSMB3, PSMB4, PSMB5, PSMB6, PSMB7, PSMB8, PSMB9, PSMC1, PSMC2, PSMC3, PSMC3IP, PSMC4, PSMC5, PSMC6, PSMD1, PSMD10, PSMD11,
PSMD12, PSMD13, PSMD14, PSMD2, PSMD3, PSMD4, PSMD5, PSMD6, PSMD7, PSMD8, PSMD9, PSME1, PSME2, PSME3, PSME3IP1, PSME4, PSMF1, PSMG1, PSMG2, PSMG3, PSMG4, PSORS1C1, PSPC1, PSPH, PSRC1,
PSTK, PSTPIP1, PSTPIP2, PTAFR, PTAR1, PTBP1, PTBP2, PTBP3, PTCD1, PTCD2, PTCD3, PTCH1, PTCH2, PTCHD1, PTCHD3, PTCHD4, PTDSS1, PTDSS2, PTEN, PTER, PTGDR, PTGDR2, PTGDS, PTGER1, PTGER2,
PTGER3, PTGER4, PTGES, PTGES2, PTGES3, PTGES3L, PTGFR, PTGFRN, PTGIS, PTGR1, PTGR2, PTGR3, PTGS1, PTGS2, PTH, PTH1R, PTH2R, PTHLH, PTK2, PTK2B, PTK6, PTK7, PTMA, PTMS, PTN,
PTOV1, PTP4A1, PTP4A2, PTP4A3, PTPA, PTPDC1, PTPMT1, PTPN1, PTPN11, PTPN12, PTPN13, PTPN14, PTPN18, PTPN2, PTPN20, PTPN21, PTPN22, PTPN23, PTPN3, PTPN4, PTPN5, PTPN6, PTPN9, PTPRA, PTPRB,
PTPRC, PTPRD, PTPRE, PTPRF, PTPRG, PTPRH, PTPRJ, PTPRK, PTPRM, PTPRN, PTPRN2, PTPRO, PTPRQ, PTPRR, PTPRS, PTPRT, PTPRU, PTPRZ1, PTRH1, PTRH2, PTRHD1, PTS, PTTG1, PTTG1IP, PTTG2,
PTX3, PTX4, PUDP, PUF60, PUM1, PUM2, PUM3, PURA, PURB, PURG, PUS1, PUS10, PUS3, PUS7, PUS7L, PUSL1, PVALEF, PVR, PWP1, PWWP2A, PWWP2B, PWWP3A, PWWP3B, PXDC1, PXDN,
PXDNL, PXK, PXMP2, PXMP4, PXN, PXT1, PXYLP1, PYCARD, PYCR1, PYCR2, PYCR3, PYDC2, PYGB, PYGL, PYGM, PYGO1, PYGO2, PYHIN1, PYM1, PYROXD1, PYROXD2, PYURF, PYY, PZP, QARS1,
QDPR, QKI, QNG1, QPCT, QPCTL, QPRT, QRFPR, QRICH1, QRSL1, QSER1, QSOX1, QSOX2, QTGAL, QTMAN, QTRT1, QTRT2, R3HCC1, R3HCC1L, R3HDM1, R3HDM2, R3HDM4, R3HDML, RAB10, RAB11A, RAB11B,
RAB11FIP1, RAB11FIP2, RAB11FIP3, RAB11FIP4, RAB11FIP5, RAB12, RAB13, RAB14, RAB15, RAB17, RAB18, RAB19, RAB1A, RAB1B, RAB20, RAB21, RAB22A, RAB23, RAB24, RAB25, RAB26, RAB27A, RAB27B, RAB28, RAB29,
RAB2A, RAB2B, RAB30, RAB31, RAB32, RAB33A, RAB33B, RAB34, RAB35, RAB36, RAB37, RAB38, RAB39A, RAB39B, RAB3A, RAB3B, RAB3C, RAB3D, RAB3GAP1, RAB3GAP2, RAB3IL1, RAB3IP, RAB40A, RAB40AL, RAB40B,
RAB40C, RAB42, RAB43, RAB4A, RAB4B, RAB5A, RAB5B, RAB5C, RAB5IF, RAB6A, RAB6B, RAB6C, RAB6D, RAB7A, RAB7B, RAB8A, RAB8B, RAB9A, RAB9B, RABAC1, RABEP1, RABEP2, RABEPK, RABGAP1, RABGAP1L,
RABGEF1, RABGGTA, RABGGTB, RABIF, RABL2A, RABL2B, RABL3, RABL6, RAC1, RAC3, RACGAP1, RACK1, RAD1, RAD17, RAD18, RAD21, RAD21L1, RAD23A, RAD23B, RAD50, RAD51, RAD51AP1, RAD51AP2, RAD51B, RAD51C,
RAD51D, RAD52, RAD54B, RAD54L, RAD54L2, RAD9A, RAD9B, RADIL, RADX, RAE1, RAET1E, RAET1G, RAET1L, RAF1, RAG1, RAG2, RAI1, RAI14, RAI2, RALA, RALB, RALBP1, RALGAPA1, RALGAPA2, RALGAPB,
RALGDS, RALGPS1, RALGPS2, RALY, RALYL, RAMAC, RAMP1, RAMP2, RAN, RANBP1, RANBP10, RANBP17, RANBP2, RANBP3, RANBP3L, RANBP6, RANBP9, RANGAP1, RANGRF, RAP1A, RAP1B, RAP1GAP, RAP1GAP2, RAP1GDS1, RAP2A,
RAP2B, RAP2C, RAPGEF1, RAPGEF2, RAPGEF3, RAPGEF4, RAPGEF5, RAPGEF6, RAPGEFL1, RAPH1, RARA, RARB, RARG, RARRES1, RARS1, RARS2, RASA1, RASA2, RASA3, RASA4, RASA4B, RASAL1, RASAL2, RASAL3, RASD1,
RASD2, RASEF, RASGEF1A, RASGEF1B, RASGEF1C, RASGRF1, RASGRF2, RASGRP1, RASGRP2, RASGRP3, RASGRP4, RASIP1, RASL10A, RASL10B, RASL11A, RASL11B, RASL12, RASSF1, RASSF10, RASSF2, RASSF3, RASSF4, RASSF5, RASSF6, RASSF7,
RASSF8, RASSF9, RAVER1, RAVER2, RAX, RB1, RB1CC1, RBAK, RBAK-RBAKDN, RBBP4, RBBP5, RBBP6, RBBP7, RBBP8, RBBP8NL, RBBP9, RBCK1, RBFA, RBFOX1, RBFOX2, RBFOX3, RBIS, RBKS, RBL1, RBL2,
RBM10, RBM11, RBM12, RBM12B, RBM14, RBM15, RBM15B, RBM17, RBM18, RBM19, RBM20, RBM22, RBM23, RBM24, RBM25, RBM26, RBM27, RBM28, RBM3, RBM33, RBM34, RBM38, RBM39, RBM4, RBM41,
RBM42, RBM43, RBM45, RBM46, RBM47, RBM48, RBM4B, RBM5, RBM6, RBM7, RBM8A, RBMS1, RBMS2, RBMS3, RBMX, RBMX2, RBMXL1, RBMXL3, RBP1, RBP2, RBP3, RBP4, RBP5, RBP7, RBPJ,
RBPJL, RBPMS, RBSN, RBX1, RC3H1, RC3H2, RCAN1, RCAN2, RCAN3, RCBTB1, RCBTB2, RCC1, RCC1L, RCC2, RCCD1, RCE1, RCHY1, RCL1, RCN1, RCN2, RCN3, RCOR1, RCOR2, RCOR3, RCSD1,
RCVRN, RD3, RD3L, RDH10, RDH11, RDH12, RDH13, RDH14, RDH16, RDH5, RDH8, RDM1, RDX, REC114, RECK, RECQL, RECQL4, RECQL5, REDIC1, REELD1, REEP1, REEP2, REEP3, REEP4, REEP5,
REEP6, REG3A, REG3G, REG4, REL, RELA, RELB, RELCH, RELL1, RELL2, RELN, RELT, REM1, REM2, REN, RENBP, REP15, REPIN1, REPS1, REPS2, RER1, RERE, RERG, RERGL, RESF1,
RESP18, REST, RET, RETNLB, RETREG1, RETREG2, RETREG3, RETSAT, REV1, REV3L, REX1BD, REXO1, REXO2, REXO4, REXO5, RFC1, RFC2, RFC3, RFC4, RFC5, RFESD, RFFL, RFK, RFLNA, RFLNB,
RFNG, RFPL2, RFPL4B, RFT1, RFTN1, RFTN2, RFWD3, RFX1, RFX2, RFX3, RFX4, RFX5, RFX6, RFX7, RFX8, RFXANK, RFXAP, RGCC, RGL1, RGL2, RGL3, RGMA, RGMB, RGN, RGP1,
RGPD1, RGPD2, RGPD3, RGPD4, RGPD5, RGPD8, RGR, RGS1, RGS10, RGS12, RGS13, RGS14, RGS16, RGS17, RGS18, RGS19, RGS2, RGS20, RGS21, RGS22, RGS3, RGS4, RGS5, RGS6, RGS7,
RGS7BP, RGS8, RGS9, RGS9BP, RGSL1, RHAG, RHBDD1, RHBDD2, RHBDD3, RHBDF1, RHBDF2, RHBDL1, RHBDL2, RHBDL3, RHBG, RHCE, RHCG, RHEB, RHEBL1, RHEX, RHNO1, RHOA, RHOB, RHOBTB1, RHOBTB2,
RHOBTB3, RHOC, RHOD, RHOF, RHOG, RHOH, RHOJ, RHOQ, RHOT1, RHOT2, RHOU, RHOV, RHPN1, RHPN2, RIBC1, RIBC2, RIC1, RIC3, RIC8A, RIC8B, RICTOR, RIDA, RIF1, RIGI, RIIAD1,
RILP, RILPL1, RILPL2, RIMBP2, RIMBP3, RIMKLA, RIMKLB, RIMOC1, RIMS1, RIMS2, RIMS3, RIMS4, RIN1, RIN2, RIN3, RING1, RINL, RINT1, RIOK1, RIOK2, RIOK3, RIOX1, RIOX2, RIPK1, RIPK2,
RIPK3, RIPK4, RIPOR1, RIPOR2, RIPOR3, RIPPLY1, RIPPLY2, RIPPLY3, RIT1, RIT2, RITA1, RLF, RLIG1, RLIM, RLN1, RLN2, RLN3, RMC1, RMDN1, RMDN2, RMDN3, RMI1, RMI2, RMND1, RMND5A,
RMND5B, RMP64, RNASE1, RNASE10, RNASE11, RNASE12, RNASE2, RNASE3, RNASE4, RNASE6, RNASE7, RNASE8, RNASE9, RNASEH1, RNASEH2A, RNASEH2B, RNASEH2C, RNASEK, RNASEK-C17orf49, RNASEL, RNASET2, RND1, RND2, RND3, RNF10,
RNF103, RNF11, RNF111, RNF113A, RNF114, RNF115, RNF121, RNF122, RNF123, RNF125, RNF126, RNF128, RNF13, RNF130, RNF135, RNF138, RNF139, RNF14, RNF141, RNF144A, RNF144B, RNF145, RNF146, RNF149, RNF150,
RNF151, RNF152, RNF157, RNF166, RNF167, RNF168, RNF169, RNF17, RNF170, RNF175, RNF180, RNF181, RNF182, RNF183, RNF185, RNF186, RNF187, RNF19A, RNF19B, RNF2, RNF20, RNF207, RNF208, RNF212, RNF212B,
RNF213, RNF214, RNF215, RNF216, RNF217, RNF220, RNF222, RNF223, RNF224, RNF225, RNF227, RNF24, RNF25, RNF26, RNF31, RNF32, RNF34, RNF38, RNF39, RNF4, RNF40, RNF41, RNF43, RNF44, RNF5,
RNF6, RNF7, RNF8, RNFT1, RNFT2, RNGTT, RNH1, RNLS, RNMT, RNPC3, RNPEP, RNPEPL1, RNPS1, RO60, ROBO1, ROBO2, ROBO3, ROBO4, ROCK1, ROCK2, ROGDI, ROM1, ROMO1, ROPN1, ROPN1B,
ROPN1L, ROR1, ROR2, RORA, RORB, RORC, ROS1, RP1, RP1L1, RP2, RP9, RPA1, RPA2, RPA3, RPA4, RPAIN, RPAP1, RPAP2, RPAP3, RPE, RPE65, RPEL1, RPF1, RPF2, RPGR,
RPGRIP1, RPGRIP1L, RPH3A, RPH3AL, RPIA, RPL10, RPL10A, RPL10L, RPL11, RPL12, RPL13, RPL13A, RPL14, RPL15, RPL17, RPL17-C18orf32, RPL18, RPL18A, RPL19, RPL21, RPL22, RPL22L1, RPL23, RPL23A, RPL24,
RPL26, RPL26L1, RPL27, RPL27A, RPL28, RPL29, RPL3, RPL30, RPL31, RPL32, RPL34, RPL35, RPL35A, RPL36, RPL36A, RPL36A-HNRNPH2, RPL36AL, RPL37, RPL37A, RPL38, RPL39, RPL39L, RPL3L, RPL4, RPL41,
RPL5, RPL6, RPL7, RPL7A, RPL7L1, RPL8, RPL9, RPLP0, RPLP1, RPLP2, RPN1, RPN2, RPP14, RPP21, RPP25, RPP25L, RPP30, RPP38, RPP40, RPRD1A, RPRD1B, RPRD2, RPRM, RPRML, RPS10,
RPS10-NUDT3, RPS11, RPS12, RPS13, RPS14, RPS15, RPS15A, RPS16, RPS17, RPS18, RPS19, RPS19BP1, RPS2, RPS20, RPS21, RPS23, RPS24, RPS25, RPS26, RPS27, RPS27A, RPS27L, RPS28, RPS29, RPS3,
RPS3A, RPS4X, RPS4Y1, RPS5, RPS6, RPS6KA1, RPS6KA2, RPS6KA3, RPS6KA4, RPS6KA5, RPS6KA6, RPS6KB1, RPS6KB2, RPS6KC1, RPS6KL1, RPS7, RPS8, RPS9, RPSA, RPTN, RPTOR, RPUSD1, RPUSD2, RPUSD3, RPUSD4,
RRAD, RRAGA, RRAGB, RRAGC, RRAGD, RRAS, RRAS2, RRBP1, RREB1, RRH, RRM1, RRM2, RRM2B, RRN3, RRP1, RRP12, RRP15, RRP1B, RRP36, RRP7A, RRP8, RRP9, RRS1, RS1, RSAD1,
RSAD2, RSBN1, RSBN1L, RSF1, RSKR, RSL1D1, RSL24D1, RSPH1, RSPH14, RSPH3, RSPH4A, RSPH6A, RSPH9, RSPO1, RSPO2, RSPO3, RSPO4, RSPRY1, RSRC1, RSRC2, RSRP1, RSU1, RTBDN, RTCA, RTCB,
RTEL1, RTEL1-TNFRSF6B, RTF1, RTF2, RTKN, RTKN2, RTL1, RTL10, RTL3, RTL4, RTL5, RTL6, RTL8A, RTL8B, RTL8C, RTL9, RTN1, RTN2, RTN3, RTN4, RTN4IP1, RTN4R, RTN4RL1, RTN4RL2, RTP3,
RTP4, RTP5, RTRAF, RTTN, RUBCN, RUBCNL, RUFY1, RUFY2, RUFY3, RUFY4, RUMY1, RUMY2, RUNDC1, RUNDC3A, RUNDC3B, RUNX1, RUNX1T1, RUNX2, RUNX3, RUSC1, RUSC2, RUSF1, RUVBL1, RUVBL2, RWDD1,
RWDD2A, RWDD2B, RWDD3, RWDD4, RXFP1, RXFP2, RXFP3, RXFP4, RXRA, RXRB, RXRG, RXYLT1, RYBP, RYK, RYR2, RYR3, S100A1, S100A10, S100A11, S100A12, S100A13, S100A14, S100A16, S100A2, S100A3,
S100A4, S100A5, S100A6, S100A7, S100A7A, S100A7P3, S100A8, S100A9, S100B, S100G, S100P, S100PBP, S100Z, S1PR1, S1PR2, S1PR3, S1PR4, S1PR5, SAA1, SAA2, SAA2-SAA4, SAA4, SAAL1, SAC3D1, SACK1A,
SACK1B, SACK1C, SACK1D, SACK1E, SACK1F, SACK1G, SACK1H, SACM1L, SACS, SAE1, SAFB, SAFB2, SAG, SAGE1, SALL1, SALL2, SALL3, SALL4, SAMD10, SAMD11, SAMD12, SAMD13, SAMD14, SAMD15, SAMD3,
SAMD4A, SAMD4B, SAMD5, SAMD7, SAMD8, SAMD9, SAMD9L, SAMHD1, SAMM50, SAMSN1, SAMTOR, SANBR, SAP130, SAP18, SAP25, SAP30, SAP30BP, SAP30L, SAPCD2, SAR1A, SAR1B, SARAF, SARDH, SARM1, SARNP,
SARS1, SARS2, SART1, SART3, SASH1, SASS6, SAT1, SAT2, SATB1, SATB2, SATL1, SAV1, SAXO1, SAXO2, SAXO4, SAXO5, SAXO6, SAYSD1, SBDS, SBF1, SBF2, SBK1, SBK2, SBK3, SBNO1,
SBNO2, SBSN, SBSPON, SC5D, SCAF1, SCAF11, SCAF4, SCAF8, SCAI, SCAMP1, SCAMP2, SCAMP3, SCAMP4, SCAMP5, SCAND1, SCAND3, SCAP, SCAPER, SCARA3, SCARA5, SCARB1, SCARB2, SCARF1, SCARF2, SCCPDH,
SCD, SCD5, SCEL, SCFD1, SCFD2, SCG2, SCG3, SCG5, SCGB1C2, SCGB1D1, SCGB1D2, SCGB1D4, SCGB2A1, SCGB2A2, SCGB2B2, SCGB3A2, SCGN, SCHIP1, SCIMP, SCIN, SCLT1, SCLY, SCMH1, SCML1, SCML2,
SCML4, SCN1A, SCN1B, SCN2A, SCN3A, SCN3B, SCN4A, SCN4B, SCN5A, SCN7A, SCN8A, SCN9A, SCNM1, SCNN1A, SCNN1B, SCNN1D, SCNN1G, SCO1, SCO2, SCOC, SCP2, SCPEP1, SCRG1, SCRIB, SCRN1,
SCRN2, SCRN3, SCRT1, SCRT2, SCTR, SCUBE1, SCUBE2, SCUBE3, SCYGR1, SCYGR10, SCYGR3, SCYGR4, SCYGR5, SCYL1, SCYL2, SCYL3, SDAD1, SDC1, SDC2, SDC3, SDC4, SDCBP, SDCBP2, SDCCAG8, SDE2,
SDF2, SDF2L1, SDF4, SDHA, SDHAF1, SDHAF2, SDHAF3, SDHAF4, SDHB, SDHC, SDHD, SDK1, SDK2, SDR16C5, SDR39U1, SDR42E1, SDR42E2, SDR9C7, SDS, SDSL, SEC11A, SEC11C, SEC13, SEC14L1, SEC14L2,
SEC14L3, SEC14L4, SEC14L5, SEC14L6, SEC16A, SEC16B, SEC22A, SEC22B, SEC22C, SEC23A, SEC23B, SEC23IP, SEC24A, SEC24B, SEC24C, SEC24D, SEC31A, SEC31B, SEC61A1, SEC61A2, SEC61B, SEC61G, SEC62, SEC63, SECISBP2,
SECISBP2L, SECTM1, SEH1L, SEL1L, SEL1L2, SEL1L3, SELE, SELENBP1, SELENOF, SELENOH, SELENOI, SELENOK, SELENOM, SELENON, SELENOO, SELENOP, SELENOS, SELENOT, SELENOV, SELENOW, SELL, SELP, SELPLG, SEM1, SEMA3A,
SEMA3B, SEMA3C, SEMA3D, SEMA3E, SEMA3F, SEMA3G, SEMA4A, SEMA4B, SEMA4C, SEMA4D, SEMA4F, SEMA4G, SEMA5A, SEMA5B, SEMA6A, SEMA6B, SEMA6C, SEMA6D, SEMA7A, SEMG1, SEMG2, SENP1, SENP2, SENP3, SENP3-EIF4A1,
SENP5, SENP6, SENP7, SENP8, SEPHS1, SEPHS2, SEPSECS, SEPTIN1, SEPTIN10, SEPTIN11, SEPTIN12, SEPTIN14, SEPTIN2, SEPTIN3, SEPTIN4, SEPTIN5, SEPTIN6, SEPTIN7, SEPTIN8, SEPTIN9, SERAC1, SERBP1, SERF2, SERGEF, SERHL2,
SERINC1, SERINC2, SERINC3, SERINC4, SERINC5, SERP1, SERP2, SERPINA1, SERPINA10, SERPINA11, SERPINA12, SERPINA3, SERPINA4, SERPINA5, SERPINA6, SERPINA7, SERPINA9, SERPINB1, SERPINB10, SERPINB11, SERPINB13, SERPINB2, SERPINB5, SERPINB6, SERPINB7,
SERPINB8, SERPINB9, SERPINC1, SERPIND1, SERPINE1, SERPINE2, SERPINE3, SERPINF1, SERPINF2, SERPING1, SERPINH1, SERPINI1, SERPINI2, SERTAD1, SERTAD2, SERTAD3, SERTAD4, SERTM1, SESN1, SESN2, SESN3, SESTD1, SET, SETBP1, SETD1A,
SETD1B, SETD2, SETD3, SETD4, SETD5, SETD6, SETD7, SETD9, SETDB1, SETDB2, SETMAR, SETX, SEZ6, SEZ6L, SEZ6L2, SF1, SF3A1, SF3A2, SF3A3, SF3B1, SF3B2, SF3B3, SF3B4, SF3B5, SF3B6,
SFI1, SFMBT1, SFMBT2, SFN, SFPQ, SFR1, SFRP1, SFRP2, SFRP4, SFSWAP, SFT2D1, SFT2D2, SFT2D3, SFTA2, SFTA3, SFTPA1, SFTPA2, SFTPB, SFTPC, SFXN1, SFXN2, SFXN3, SFXN4, SFXN5, SGCA,
SGCB, SGCD, SGCE, SGCG, SGCZ, SGF29, SGIP1, SGK1, SGK2, SGK3, SGMS1, SGMS2, SGO1, SGO2, SGPL1, SGPP1, SGPP2, SGSH, SGSM1, SGSM2, SGSM3, SGTA, SGTB, SH2B1, SH2B2,
SH2B3, SH2D1A, SH2D1B, SH2D2A, SH2D3A, SH2D3C, SH2D4A, SH2D4B, SH2D5, SH2D6, SH2D7, SH3BGR, SH3BGRL, SH3BGRL2, SH3BGRL3, SH3BP1, SH3BP2, SH3BP4, SH3BP5, SH3BP5L, SH3D19, SH3GL1, SH3GL2, SH3GL3, SH3GLB1,
SH3GLB2, SH3KBP1, SH3PXD2A, SH3PXD2B, SH3RF1, SH3RF2, SH3RF3, SH3TC1, SH3TC2, SH3YL1, SHANK1, SHANK2, SHARPIN, SHB, SHBG, SHC1, SHC2, SHC3, SHC4, SHCBP1, SHCBP1L, SHD, SHE, SHF, SHFL,
SHH, SHISA2, SHISA3, SHISA4, SHISA5, SHISA6, SHISA7, SHISA9, SHISAL2A, SHISAL2B, SHKBP1, SHLD1, SHLD2, SHLD3, SHMT1, SHMT2, SHOC1, SHOC2, SHOX2, SHPK, SHPRH, SHQ1, SHROOM1, SHROOM2, SHROOM3,
SHROOM4, SHTN1, SI, SIAE, SIAH1, SIAH2, SIAH3, SIDT1, SIDT2, SIGIRR, SIGLEC10, SIGLEC11, SIGLEC15, SIGLEC5, SIGLEC6, SIGLEC7, SIGLEC9, SIGLECL1, SIGMAR1, SIK2, SIK3, SIKE1, SIL1, SIM1, SIM2,
SIMC1, SIN3A, SIN3B, SINHCAF, SIPA1, SIPA1L1, SIPA1L2, SIPA1L3, SIRAL1, SIRAL2, SIRPA, SIRPB1, SIRPG, SIRT1, SIRT2, SIRT3, SIRT4, SIRT5, SIRT6, SIRT7, SIT1, SIVA1, SIX1, SIX2, SIX3,
SIX4, SIX5, SKA1, SKA2, SKA3, SKAP1, SKAP2, SKI, SKIC2, SKIC3, SKIC8, SKIDA1, SKIL, SKOR1, SKOR2, SKP1, SKP2, SLA, SLA2, SLAIN1, SLAIN2, SLAMF1, SLAMF7, SLAMF8, SLAMF9,
SLBP, SLC10A2, SLC10A3, SLC10A4, SLC10A5, SLC10A6, SLC10A7, SLC11A1, SLC11A2, SLC12A1, SLC12A2, SLC12A3, SLC12A4, SLC12A5, SLC12A6, SLC12A7, SLC12A8, SLC12A9, SLC13A1, SLC13A2, SLC13A3, SLC13A4, SLC13A5, SLC14A1, SLC14A2,
SLC15A1, SLC15A2, SLC15A3, SLC15A4, SLC15A5, SLC16A1, SLC16A10, SLC16A11, SLC16A12, SLC16A13, SLC16A14, SLC16A2, SLC16A3, SLC16A4, SLC16A5, SLC16A6, SLC16A7, SLC16A9, SLC17A1, SLC17A2, SLC17A3, SLC17A4, SLC17A5, SLC17A6, SLC17A7,
SLC17A8, SLC17A9, SLC18A1, SLC18A2, SLC18B1, SLC19A1, SLC19A2, SLC19A3, SLC19A4P, SLC1A1, SLC1A2, SLC1A3, SLC1A4, SLC1A5, SLC1A6, SLC1A7, SLC20A1, SLC20A2, SLC22A1, SLC22A10, SLC22A11, SLC22A12, SLC22A14, SLC22A15, SLC22A16,
SLC22A17, SLC22A2, SLC22A23, SLC22A24, SLC22A25, SLC22A3, SLC22A31, SLC22A4, SLC22A5, SLC22A8, SLC22A9, SLC23A1, SLC23A2, SLC23A3, SLC24A1, SLC24A2, SLC24A3, SLC24A4, SLC24A5, SLC25A1, SLC25A10, SLC25A11, SLC25A12, SLC25A13, SLC25A14,
SLC25A15, SLC25A16, SLC25A17, SLC25A18, SLC25A19, SLC25A20, SLC25A21, SLC25A22, SLC25A23, SLC25A24, SLC25A25, SLC25A26, SLC25A27, SLC25A28, SLC25A29, SLC25A3, SLC25A30, SLC25A32, SLC25A33, SLC25A34, SLC25A35, SLC25A36, SLC25A37, SLC25A38, SLC25A39,
SLC25A4, SLC25A40, SLC25A42, SLC25A43, SLC25A44, SLC25A45, SLC25A46, SLC25A47, SLC25A48, SLC25A5, SLC25A51, SLC25A52, SLC25A53, SLC25A6, SLC26A1, SLC26A11, SLC26A2, SLC26A3, SLC26A4, SLC26A5, SLC26A6, SLC26A7, SLC26A8, SLC26A9, SLC27A1,
SLC27A2, SLC27A3, SLC27A4, SLC27A5, SLC27A6, SLC28A1, SLC28A2, SLC28A3, SLC29A1, SLC29A2, SLC29A3, SLC29A4, SLC2A1, SLC2A10, SLC2A11, SLC2A12, SLC2A13, SLC2A14, SLC2A2, SLC2A3, SLC2A4, SLC2A4RG, SLC2A5, SLC2A6, SLC2A7,
SLC2A8, SLC2A9, SLC30A1, SLC30A10, SLC30A2, SLC30A3, SLC30A4, SLC30A5, SLC30A6, SLC30A7, SLC30A8, SLC30A9, SLC31A1, SLC31A2, SLC33A1, SLC33A2, SLC34A1, SLC34A2, SLC34A3, SLC35A1, SLC35A2, SLC35A3, SLC35A4, SLC35A5, SLC35B1,
SLC35B2, SLC35B3, SLC35B4, SLC35C1, SLC35D1, SLC35D2, SLC35D4, SLC35E1, SLC35E2A, SLC35E2B, SLC35E3, SLC35E4, SLC35F1, SLC35F2, SLC35F3, SLC35F4, SLC35F5, SLC35F6, SLC35G1, SLC35G2, SLC35G3, SLC35G4, SLC35G5, SLC35H1, SLC36A1,
SLC36A2, SLC36A3, SLC36A4, SLC37A1, SLC37A2, SLC37A3, SLC38A1, SLC38A10, SLC38A11, SLC38A12, SLC38A2, SLC38A3, SLC38A4, SLC38A5, SLC38A6, SLC38A7, SLC38A8, SLC38A9, SLC39A1, SLC39A10, SLC39A11, SLC39A13, SLC39A14, SLC39A2, SLC39A3,
SLC39A4, SLC39A5, SLC39A6, SLC39A7, SLC39A8, SLC39A9, SLC3A1, SLC3A2, SLC40A1, SLC41A1, SLC41A2, SLC41A3, SLC43A1, SLC43A2, SLC43A3, SLC44A1, SLC44A2, SLC44A3, SLC44A4, SLC44A5, SLC45A1, SLC45A2, SLC45A3, SLC45A4, SLC46A1,
SLC46A2, SLC46A3, SLC47A1, SLC47A2, SLC48A1, SLC49A3, SLC49A4, SLC4A1, SLC4A10, SLC4A11, SLC4A1AP, SLC4A2, SLC4A3, SLC4A4, SLC4A5, SLC4A7, SLC4A8, SLC4A9, SLC50A1, SLC51A, SLC51B, SLC52A2, SLC52A3, SLC5A1, SLC5A10,
SLC5A11, SLC5A12, SLC5A2, SLC5A3, SLC5A5, SLC5A6, SLC5A7, SLC5A8, SLC5A9, SLC60A1, SLC60A2, SLC61A1, SLC66A1, SLC66A1LP, SLC66A2, SLC66A3, SLC67A1, SLC67A2, SLC68A1, SLC6A1, SLC6A11, SLC6A12, SLC6A13, SLC6A14, SLC6A15,
SLC6A17, SLC6A19, SLC6A2, SLC6A20, SLC6A3, SLC6A4, SLC6A5, SLC6A6, SLC6A8, SLC6A9, SLC71A1, SLC71A2, SLC71A3P, SLC75A1, SLC7A1, SLC7A10, SLC7A11, SLC7A13, SLC7A14, SLC7A2, SLC7A3, SLC7A4, SLC7A5, SLC7A6, SLC7A6OS,
SLC7A7, SLC7A8, SLC7A9, SLC8A1, SLC8A2, SLC8A3, SLC8B1, SLC9A1, SLC9A2, SLC9A3, SLC9A4, SLC9A5, SLC9A6, SLC9A7, SLC9A8, SLC9A9, SLC9B1, SLC9B2, SLC9C1, SLC9C2, SLC9D1, SLCO1A2, SLCO1B1, SLCO1B3, SLCO1B7,
SLCO1C1, SLCO2A1, SLCO2B1, SLCO3A1, SLCO4A1, SLCO4C1, SLCO5A1, SLCO6A1, SLF1, SLF2, SLFN11, SLFN12, SLFN12L, SLFN13, SLFN5, SLFNL1, SLIRP, SLIRP-OT1, SLIT1, SLIT2, SLIT3, SLITRK1, SLITRK3, SLITRK4, SLITRK5,
SLITRK6, SLK, SLMAP, SLN, SLPI, SLTM, SLU7, SLURP1, SLX4, SLX4IP, SLX9, SMAD1, SMAD2, SMAD3, SMAD4, SMAD5, SMAD6, SMAD7, SMAD9, SMAGP, SMAP1, SMAP2, SMARCA1, SMARCA2, SMARCA4,
SMARCA5, SMARCAD1, SMARCAL1, SMARCB1, SMARCC1, SMARCC2, SMARCD1, SMARCD2, SMARCD3, SMARCE1, SMC1A, SMC1B, SMC2, SMC3, SMC4, SMC5, SMC6, SMCHD1, SMCO1, SMCO2, SMCO3, SMCO4, SMCP, SMCR8, SMDT1,
SMG1, SMG5, SMG6, SMG7, SMG8, SMG9, SMIM1, SMIM10L1, SMIM10L2A, SMIM10L2B, SMIM11, SMIM11B, SMIM12, SMIM13, SMIM14, SMIM15, SMIM17, SMIM18, SMIM19, SMIM2, SMIM20, SMIM21, SMIM22, SMIM23, SMIM24,
SMIM26, SMIM28, SMIM29, SMIM3, SMIM30, SMIM31, SMIM32, SMIM35, SMIM36, SMIM39, SMIM5, SMIM7, SMIM8, SMIM9, SMKR1, SMLR1, SMN1, SMNDC1, SMO, SMOC1, SMOC2, SMOX, SMPD1, SMPD2, SMPD3,
SMPD4, SMPDL3A, SMPDL3B, SMPX, SMR3B, SMS, SMTN, SMTNL2, SMU1, SMUG1, SMURF1, SMURF2, SMYD2, SMYD3, SMYD4, SMYD5, SNAI1, SNAI2, SNAI3, SNAP23, SNAP25, SNAP29, SNAP47, SNAP91, SNAPC1,
SNAPC2, SNAPC3, SNAPC4, SNAPC5, SNAPIN, SNCA, SNCAIP, SNCB, SNCG, SND1, SNED1, SNF8, SNIP1, SNN, SNORC, SNPH, SNRK, SNRNP200, SNRNP25, SNRNP27, SNRNP35, SNRNP40, SNRNP48, SNRNP70, SNRPA,
SNRPA1, SNRPB, SNRPB2, SNRPC, SNRPD1, SNRPD2, SNRPD3, SNRPE, SNRPF, SNRPG, SNRPN, SNTA1, SNTB1, SNTB2, SNTG1, SNTG2, SNTN, SNU13, SNUPN, SNURF, SNW1, SNX1, SNX10, SNX11, SNX12,
SNX13, SNX14, SNX15, SNX16, SNX17, SNX18, SNX19, SNX2, SNX21, SNX22, SNX24, SNX25, SNX27, SNX29, SNX3, SNX30, SNX31, SNX32, SNX33, SNX4, SNX5, SNX6, SNX7, SNX8, SNX9,
SOAT1, SOAT2, SOBP, SOCS1, SOCS2, SOCS3, SOCS4, SOCS5, SOCS6, SOCS7, SOD1, SOD2, SOD3, SOFU1, SOHLH2, SON, SORBS1, SORBS2, SORBS3, SORCS1, SORCS2, SORCS3, SORD, SORL1, SORT1,
SOS1, SOS2, SOST, SOSTDC1, SOWAHA, SOWAHB, SOWAHC, SOWAHD, SOX1, SOX11, SOX12, SOX13, SOX14, SOX17, SOX18, SOX2, SOX21, SOX3, SOX30, SOX4, SOX5, SOX6, SOX7, SOX9, SP1,
SP100, SP110, SP140, SP140L, SP2, SP3, SP4, SP5, SP6, SP7, SP8, SP9, SPA17, SPAAR, SPACA1, SPACA5, SPACA6, SPACA7, SPACA9, SPACDR, SPAG1, SPAG11B, SPAG16, SPAG17, SPAG4,
SPAG5, SPAG6, SPAG7, SPAG8, SPAG9, SPAM1, SPANXB1, SPANXN3, SPANXN4, SPARC, SPARCL1, SPART, SPAST, SPATA1, SPATA12, SPATA13, SPATA16, SPATA17, SPATA18, SPATA2, SPATA20, SPATA21, SPATA22, SPATA24, SPATA2L,
SPATA3, SPATA31A7, SPATA31G1, SPATA32, SPATA33, SPATA4, SPATA46, SPATA6, SPATA6L, SPATA7, SPATA8, SPATA9, SPATC1L, SPATS1, SPATS2, SPATS2L, SPC24, SPC25, SPCS1, SPCS2, SPCS3, SPDEF, SPDL1, SPDYA, SPDYC,
SPDYE4, SPECC1, SPECC1L, SPEF1, SPEF2, SPEG, SPEM2, SPEN, SPESP1, SPG11, SPG21, SPG7, SPHK1, SPHK2, SPHKAP, SPI1, SPIB, SPIC, SPICE1, SPIDR, SPIN1, SPIN2A, SPIN2B, SPIN3, SPIN4

Transcription factor: FOXA1 (forkhead box A1)
